# heterochromatin formation

Organism: Escherichia coli K-12
Source: Gene Ontology annotations
Aspect: biological process
Evidence codes: IBA biological aspect of ancestor

An epigenetic gene silencing mechanism in which chromatin is compacted into heterochromatin, resulting in a chromatin conformation refractory to transcription. This process starts with heterochromatin nucleation, its spreading, and ends with heterochromatin boundary formation.

Genes annotated directly (1):
- rapA (RNA polymerase-binding ATPase and RNAP recycling factor): involved in, IBA

Identifier: GO:0031507
Synonyms: chromatin silencing; chromatin-mediated silencing; establishment of heterochromatin architecture; heterochromatin assembly
Parent terms: is a cellular component assembly; is a negative regulation of gene expression, epigenetic; is a heterochromatin organization
